Enterocyte, Intestine
Mus musculus, CellMarker 2.0

Cell Ontology: CL:0000584
Papers: BHLHA15-Positive Secretory Precursor Cells Can Give Rise to Tumors in Intestine and Colon in Mice. Gastroenterology 2019 (PMID 30448068) | Clump sequencing exposes the spatial expression programs of intestinal secretory cell. Nature communications 2021 (PMID 34031373) | BMP gradient along the intestinal villus axis controls zonated enterocyte and goblet cell states. Cell reports 2022 (PMID 35235783)
Tissue: Intestine
Condition: normal

Marker genes (11):
- Olfm4 (olfactomedin 4): experiment (PMID 34031373)
- Aldob (aldolase B, fructose-bisphosphate): review (PMID 35235783)
- Alpi (alkaline phosphatase, intestinal): experiment (PMID 30448068)
- Fabp1 (fatty acid binding protein 1, liver): experiment (PMID 30448068); review (PMID 35235783)
- Ccnb1 (cyclin B1): experiment (PMID 34031373)
- Apoa4 (apolipoprotein A-IV): experiment (PMID 30448068)
- Ccnd1 (cyclin D1): experiment (PMID 34031373)
- Mcm2 (minichromosome maintenance complex component 2): experiment (PMID 34031373)
- Pcna (proliferating cell nuclear antigen): experiment (PMID 34031373)
- Apoa1 (apolipoprotein A-I): experiment (PMID 30448068)
- Mki67 (antigen identified by monoclonal antibody Ki 67): experiment (PMID 34031373)
